GO term: cellular response to absence of light
Species: Arabidopsis thaliana
Database: Gene Ontology annotations
Description: Any process that results in a change in state or activity of a cell (in terms of movement, secretion, enzyme production, gene expression, etc.) as a result of an absence of light stimuli.
Identifier: GO:0071485
Parent terms: is a response to absence of light; is a cellular response to light intensity
Aspect: biological process
Evidence codes: IMP mutant phenotype

Genes annotated directly (2):
- GHR1 (Leucine-rich receptor-like protein kinase family protein): involved in, IMP PMID:30361234
- OST1 (Protein kinase superfamily protein): involved in, IMP PMID:30361234
